Organism: Homo sapiens
Source: GeneSigDB
Tissue: Leukemia
Study organism: Human
Platform: affy_U133A
Source paper: PMID 15902281, TableS1c1

Genes (236):
DLEU1, STK24, PARP4P2, SPRYD7, CAB39L, DCUN1D2, PDX1, RFXAP, NAXD, TBK1, DACH1, KCNRG, KMT5A, PHF11, TRPC4, FGF9, GPC6, GJB2, TDRD3, ITGBL1, GTF2F2, RCBTB1, SLC10A2, INTS6, NUFIP1,
SACS, STARD13, PSPC1, TFDP1, F10, RP11-380N8.4, MICU2, HTR2A, CPAP, SPART, PIBF1, LIG4, RBM26, ERCC5, GPR18, LMO7, WBP4, KLHL1, MTIF3, MYCBP2, GTF3A, LPAR6, CCDC70, SOHLH2, ATP4B,
RASA3, RNF6, CDX2, MTRF1, PROZ, RPL21, NUDT15, COL4A1, TNFSF13B, POGLUT2, FGF14, ZIC2, POLR1D, SPRY2, LATS2, FNDC3A, PCDH9, CRYL1, DOCK9, DLEU2, POMP, SLC7A1, BRCA2, PCDH8, PRDX2,
DNAJC15, ANKRD10, RAP2A, CDC16, MTMR6, LRCH1, NUP58, UCHL3, GJB6, ITM2B, PCDH20, PROSER1, USPL1, RP11-478K15.4, ALOX5AP, LHFPL6, RB1, LCP1, TNFSF11, NACC2, MICOS10P1, DZIP1, PCCA, BIVM, NDFIP2,
EPSTI1, SGCG, ZMYM2, SUGT1, OBI1, GRK1, TM9SF2, ATP11A, GPC5, EDNRB, MYO16, FLT1, POSTN, CNMD, AKAP11, HSPH1, FLT3, TNFRSF19, BTF3P11, CARS2, RCBTB2, IFT88, RGCC, ATP12A, DIS3,
ARGLU1, ABCC4, ARHGEF7, SLC15A1, KL, MAB21L1, TPT1, NUS1P3, ESD, XPO4, DCLK1, TGDS, MCF2L-AS1, ING1, GRTP1, N4BP2L2, UGGT2, DHRS12, COG6, SUPT20H, AL356585.3, KCTD12, CCNA1, BORA, ZMYM5,
IL17D, SMAD9, MBNL2, RNF17, UPF3A, SLC25A15, WDFY2, CKAP2, PCDH17, GPR12, CYSLTR2, DCT, FARP1, CUL4A, SOX21, FOXO1, F7, RP11-298P3.4, SLC9D1, COG3, MIPEP, KLF5, POU4F1, FRY, GPR183,
GPALPP1, MED4, RFC3, GJA3, CPB2, NAA16, ATP7B, COL4A2, KLF12, OLFM4, ENOX1, SUCLA2, EFNB2, UTP14C, RNASEH2B, KPNA3, MRPS31, RUBCNL, NEK3, TEX30, MCF2L, EXOSC8, WASF3, CDADC1, GUCY1B2,
SCEL, MPHOSPH8, DNAJC3, HMGB1, TRIM13, PDS5B, TBC1D4, IRS2, UBL3, VWA8, PCID2, LAMP1, MLNR, CLDN10, SAP18, PABPC3, UFM1, N4BP2L1, ALG5, AL139318.1, SLC46A3, NBEA, THSD1, IPO5, TUBA3C,
ZC3H13, TPP2, ATP8A2, ELF1, CLN5, MTUS2, TSC22D1, RAB20, TUBGCP3, SLITRK5, DIAPH3

Signature: Leukemia_Schoch05_530genes
Table S1c Genomic gains and losses influence expression levels of genes located within the affected regions: a study on acute myeloid leukemias with trisomy 13
